# xylosyl alpha-1,3-xylosyltransferase activity (GO:0140560)

Organism: Homo sapiens
Source: miEAA, GO Annotations indirect mature

microRNAs (2):
- hsa-miR-7161-5p
- hsa-miR-548u
